Organism: Danio rerio
Source: Alliance of Genome Resources disease annotations
Evidence codes: IEA electronic annotation

Associated genes (40):
- bdnf (brain derived neurotrophic factor): marker via orthology, IEA based on Bdnf (Rno)
- gria1a (glutamate ionotropic receptor AMPA type subunit 1a): implicated via orthology, IEA based on Gria1 (Rno)
- drd2b (dopamine receptor D2b): marker via orthology, IEA based on Drd2 (Rno)
- zgc:153993 (zgc:153993): implicated via orthology, IEA based on Bax (Rno)
- comtb (catechol-O-methyltransferase b): implicated via orthology, IEA based on COMT (Hsa)
- gad1b (glutamate decarboxylase 1b): marker via orthology, IEA based on Gad1 (Rno)
- dlg4b (discs large MAGUK scaffold protein 4b): marker via orthology, IEA based on Dlg4 (Rno)
- ncam1a (neural cell adhesion molecule 1a): marker via orthology, IEA based on Ncam1 (Rno)
- grin1a (glutamate ionotropic receptor NMDA type subunit 1a): marker via orthology, IEA based on Grin1 (Rno)
- nr3c1 (nuclear receptor subfamily 3, group C, member 1 (glucocorticoid receptor)): implicated via orthology, IEA based on Nr3c1 (Rno)
- gad1a (glutamate decarboxylase 1a): marker via orthology, IEA based on Gad1 (Rno)
- drd2a (dopamine receptor D2a): marker via orthology, IEA based on Drd2 (Rno)
- gria2a (glutamate ionotropic receptor AMPA type subunit 2a): implicated via orthology, IEA based on Gria2 (Rno)
- pdyn (prodynorphin): marker via orthology, IEA based on Pdyn (Rno)
- mapk3 (mitogen-activated protein kinase 3): implicated via orthology, IEA based on Mapk3 (Rno)
- pomcb (proopiomelanocortin b): marker via orthology, IEA based on Pomc (Rno)
- baxa (BCL2 associated X, apoptosis regulator a): implicated via orthology, IEA based on Bax (Rno)
- creb1b (cAMP responsive element binding protein 1b): implicated via orthology, IEA based on Creb1 (Rno)
- grin2ba (glutamate ionotropic receptor NMDA type subunit 2B a): marker via orthology, IEA based on Grin2b (Rno)
- adra2a (adrenoceptor alpha 2A): marker via orthology, IEA based on Adra2a (Rno)
- ago2 (argonaute RISC catalytic component 2): marker via orthology, IEA based on Ago2 (Rno)
- fosaa (Fos proto-oncogene, AP-1 transcription factor subunit a): implicated via orthology, IEA based on Fos (Rno)
- pnocb (prepronociceptin b): marker via orthology, IEA based on Pnoc (Rno)
- ntrk2a (neurotrophic tyrosine kinase, receptor, type 2a): marker via orthology, IEA based on Ntrk2 (Rno)
- mc4r (melanocortin 4 receptor): marker via orthology, IEA based on Mc4r (Rno)
- nr3c2 (nuclear receptor subfamily 3, group C, member 2): implicated via orthology, IEA based on Nr3c2 (Rno)
- pnoca (prepronociceptin a): marker via orthology, IEA based on Pnoc (Rno)
- ncam1b (neural cell adhesion molecule 1b): marker via orthology, IEA based on Ncam1 (Rno)
- cart2 (cocaine- and amphetamine-regulated transcript 2): marker via orthology, IEA based on Cartpt (Rno)
- fosab (Fos proto-oncogene, AP-1 transcription factor subunit b): implicated via orthology, IEA based on Fos (Rno)
- comta (catechol-O-methyltransferase a): implicated via orthology, IEA based on COMT (Hsa)
- creb1a (cAMP responsive element binding protein 1a): implicated via orthology, IEA based on Creb1 (Rno)
- bcl2a (BCL2 apoptosis regulator a): marker via orthology, IEA based on Bcl2 (Rno)
- pomca (proopiomelanocortin a): marker via orthology, IEA based on Pomc (Rno)
- dbi (diazepam binding inhibitor, acyl-CoA binding protein): marker via orthology, IEA based on Dbi (Rno)
- ngfa (nerve growth factor a (beta polypeptide)): marker via orthology, IEA based on Ngf (Rno)
- grin2bb (glutamate ionotropic receptor NMDA type subunit 2B b): marker via orthology, IEA based on Grin2b (Rno)
- mapk1 (mitogen-activated protein kinase 1): implicated via orthology, IEA based on Mapk1 (Rno)
- gria1b (glutamate ionotropic receptor AMPA type subunit 1b): implicated via orthology, IEA based on Gria1 (Rno)
- ngfb (nerve growth factor b (beta polypeptide)): marker via orthology, IEA based on Ngf (Rno)

Disease: morphine dependence
An opiate dependence that involves the continued use of morphine despite despite problems related to use of the substance.
Identifier: DOID:2560
Synonyms: morphine abuse; morphine addiction
Parent terms: is a opiate dependence
